GO term: tRNA splicing, via endonucleolytic cleavage and ligation
Species: Aspergillus nidulans FGSC A4
Database: Gene Ontology annotations
Description: Splicing of tRNA substrates via recognition of the folded RNA structure that brings the 5' and 3' splice sites into proximity and cleavage of the RNA at both the 3' and 5' splice sites by an endonucleolytic mechanism, followed by ligation of the exons.
Identifier: GO:0006388
Parent terms: is a RNA splicing, via endonucleolytic cleavage and ligation; is a tRNA processing
Child terms with annotated genes: tRNA-type intron splice site recognition and cleavage (4)
Aspect: biological process
Evidence codes: IBA biological aspect of ancestor; IEA electronic annotation

Genes annotated directly (6):
- ANIA_00190 (tRNA splicing endonuclease subunit SEN34): involved in, IEA
- ANIA_04067 (uncharacterized protein): involved in, IEA
- clp1: involved in, IBA
- ANIA_01296 (tRNA ligase): involved in, IBA; IEA
- ANIA_10567 (tRNA 2'-phosphotransferase): involved in, IBA
- ANIA_08255 (uncharacterized protein): involved in, IEA

Further genes annotated to more specific terms (1):
- ANIA_10304 (uncharacterized protein)
